Organism: Candida parapsilosis CDC317
Source: Gene Ontology annotations
Aspect: biological process
Evidence codes: IEA electronic annotation

Genes annotated directly (2):
- CPAR2_403640 (uncharacterized protein): acts upstream of or within, IEA
- CPAR2_808640 (uncharacterized protein): acts upstream of or within, IEA

GO term: L-lysine transmembrane import into vacuole
The directed movement of L-lysine into the vacuole across the vacuolar membrane.
Identifier: GO:0090517
Parent terms: is a lysine transport; is a basic amino acid transmembrane import into vacuole; is a L-lysine transmembrane transport
